microRNA set: HGF
Species: Homo sapiens
Database: miEAA, miRTarBase mature

microRNAs (5):
hsa-miR-16-5p, hsa-miR-199a-3p, hsa-miR-200a-3p, hsa-miR-26a-5p, hsa-miR-26b-5p
